Gene set: IGF1 Role in Muscle Hypertrophy
Species: Homo sapiens
Database: Enrichr library Elsevier Pathway Collection
Set type: genes taking part in a curated pathway
Resource: http://www.transgene.ru/disease-pathways/

Genes (33):
FOXO3, CDKN1A, RPS6KB2, PTEN, EIF4EBP1, CDK4, MYOG, IRS2, TRIM63, INPPL1, SLC2A4, FOS, CCND1, GSK3B, RPS6, MAPK3, MEF2A, PDPK1, MAPK1, NFATC1, IGF1R, IRS1, FOXO1, FBXO32, EIF4E,
EIF2B1, JUN, GATA2, IGF1, MYOD1, MEF2C, SRF, AKT1
